# HES5 (hes family bHLH transcription factor 5)

Organism: Homo sapiens
Source: ChEA3 tissue library, heart
Content: genes co-expressed with the factor in samples of this tissue

Co-expressed genes (300):
CEACAM7, GUCA2A, MTND2P5, MUC17, REXO1L12P, SLC26A3, TMIGD1, ALPI, TRIM40, MUC2, FAM221B, RP11-468E2.6, RP5-1092L12.2, KRT20, CA15P2, RP11-51L5.7, DNM1P28, AL358852.1, CICP19, AL022578.1, CEACAM5, CLCA1, RP11-178C3.8, RP13-395E19.4, RPL26P30,
RP4-569D19.5, RP11-729L2.2, RP11-407P2.1, AC004158.1, RP11-93O17.2, BIN2P2, HSPE1P19, NLRP13, HBBP1, C19orf48P, AQP8, RP4-559A3.7, SLC7A9, CT47A12, RP11-290P14.2, TRAV38-1, ZGPAT, AC092066.6, MRM3P1, RP11-812E19.14, IGLCOR22-2, KB-1183D5.16, RP4-666O22.3, CYP2AC1P, SAP18P2,
APOBEC1, ENSAP3, NANOS2, BTF3P14, DUSP15, OR10K2, LONRF2P2, ZNF317P1, RP11-281O15.5, AC005077.5, MBD3L1, HNRNPABP1, ZNRF2P3, SPMAP2, TRAV22, RP11-81M19.3, RP1-102E24.9, RNF5P1, LDHAL6DP, C19orf73, BPIFA3, RPL5P33, RP11-1084J3.1, RPL26P20, CNN3P1,
RP11-807E13.3, RP5-837I24.5, SUMO2P17, RP11-440G2.2, AC004006.2, CTD-2553L13.7, RPSAP75, RPL35P2, AC002553.4, RP11-475E11.9, EIF4A1P9, RP11-346C16.2, C11orf86, RP1-319M7.2, GPR15LG, RP11-673D15.8, PIGR, H4C15, RP11-466F5.4, TSPAN16, AC116050.1, RP11-434H6.2, CTD-3222D19.2, ELAVL3, RP4-595K12.1,
IGHV4-59, SMR3B, RP11-108O10.8, TMEM45B, KLF17, RP11-267M23.6, BX842568.4, RP11-467H10.1, CLDND2, RP11-209A2.1, RPS3AP33, PGC, RP4-791C19.1, RP11-416A17.1, RP13-88F20.1, SP3P, MTATP6P19, PRAC2, LGALS4, AC005534.6, KB-1589B1.4, RPL7P59, DNAJA1P4, CD69, TPT1P4,
RP11-281J9.1, OR13D1, CTD-3105H18.14, CTD-2006C1.13, KLF2P2, SETP5, H3C6, SCRT1, TRIM80P, RETN, RP11-104G3.7, HNRNPA1P9, MUC12, ZNF324B, SCUBE2, RPL21P5, HSPE1P8, RPS2P45, RP11-1082L8.1, AHSP, AC079922.2, AD000671.6, ADGRF3, GLULP5, RP11-114H24.4,
H2AC17, RP11-493G17.4, CDHR2, ARIH2OS, EEF1A1P2, HNRNPDLP4, POM121L6P, CATSPER4, AC004870.5, AC073055.2, KB-1592A4.16, NTMT2, GDI2P2, RPS3AP12, ADRB2, IMMP1LP1, ATP5F1AP7, EIF5A2P1, MTND5P12, H2AC25, RP11-468O2.1, SPMAP2L, PROCA1, LEKR1, FABP6,
RP11-295B17.6, TLX2, CLRN3, SFXN5, DOCK11P1, NLRP14, SI, RP11-20I23.3, NIFKP4, C2CD4B, MRPL55, SOX3, MAGEC3, WDR74, CEACAM6, CDHR5, LRRC31, AC091493.1, PPIAP14, HSPE1P27, GBA3, H3C8, KRT8P26, RP11-478C6.1, SEPTIN1,
SUN3, H3C10, ODAD2P1, PLA2G1B, FRG2C, TAF1L, LRRC26, MALRD1, FAHD2P1, RP11-397J20.1, VCX3B, ANKRD37, ATP5MC1P4, GP5, PRTN3, SLC13A2, MAGED4, PUS1, GPR84, SMIM18, SAXO1, SEPTIN7P9, CD300C, RP11-47A17.2, CXCR3,
TNFRSF17, AC091492.2, C6orf52, ZNF628, NPAS3, RPL23AP3, MEP1B, H2BC8, CTD-2554C21.1, UBE2CP2, KCTD9P2, RRH, ALDOB, TMEM86A, AOX3P, CYB5D2, RP11-561N12.5, RPL12P25, AC097721.1, AC115617.2, RP11-701H24.9, RANBP1, TAFA2, WBP1, HMGN1P14,
FABP5P1, SACK1E, CTD-2370N5.3, MTND5P2, PRAP1, AC006116.22, RBMX, CTD-2207O23.12, TNFSF13B, CCT5P1, RP11-122L4.2, DBP, RP11-196G11.1, KCNB2, ABCB5, PPM1N, CSKMT, CTD-2515H24.1, MOGAT2, SHMT1P1, TTC33, IL32, H2BC7, GBP1P1, RP11-446E24.4,
H4C16, CNDP1, TNFSF9, AC002310.13, NANOS3, G6PC1, RP11-484D2.3, LPXN, ARHGEF40, RPL21P123, H2BC21, TMEM71, AGTR2, MTCYBP21, GPR35, RLN2, ZBTB12BP, ABCF3, RP1-217P22.2, AGBL2, HSP90AA5P, CCNB3, CXXC1P1, PPP1R14D, DNAJB12
